Organism: Homo sapiens
Source: Probes & Drugs

Targets (24):
- NPSR1 (neuropeptide S receptor 1): biochemical pActivity 5.3
- LMNA (lamin A/C): biochemical pActivity 4.6
- PTPN11 (protein tyrosine phosphatase non-receptor type 11): biochemical pActivity 5.05
- THRB (thyroid hormone receptor beta): biochemical pActivity 4.95
- POLB (DNA polymerase beta): biochemical pActivity 6.95
- AMPC: biochemical pActivity 4.3
- KMT2A (lysine methyltransferase 2A): biochemical pActivity 4.78
- HPGD (15-hydroxyprostaglandin dehydrogenase): biochemical pActivity 5.35
- APEX1 (apurinic/apyrimidinic endodeoxyribonuclease 1): biochemical pActivity 6.96
- ALDH1A1 (aldehyde dehydrogenase 1 family member A1): biochemical pActivity 4.95
- TDP1 (tyrosyl-DNA phosphodiesterase 1): biochemical pActivity 6.75
- PMP22 (peripheral myelin protein 22): biochemical pActivity 4.07
- NR1H4 (nuclear receptor subfamily 1 group H member 4): biochemical pActivity 5.1
- MEN1 (menin 1): biochemical pActivity 4.78
- NFO: biochemical pActivity 4.5
- KDM4E (lysine demethylase 4E): biochemical pActivity 4.9
- RAD52 (RAD52 DNA repair protein): cellular pActivity 5.96
- L3MBTL1 (L3MBTL histone methyl-lysine binding protein 1): biochemical pActivity 6.8
- FTL (ferritin light chain): biochemical pActivity 4.7
- BLM (BLM RecQ like helicase): biochemical pActivity 5.5
- RECQL (RecQ like helicase): biochemical pActivity 5.85
- MAPT (microtubule associated protein tau): biochemical pActivity 4.8
- TGR: biochemical pActivity 4.8
- USP2 (ubiquitin specific peptidase 2): biochemical pActivity 5.36

Compound: L-6-hydroxydopa
